Transcription factor: BARX2 (BARX homeobox 2)
Species: Homo sapiens
Database: ChEA3 tissue library, breast
Content: genes co-expressed with the factor in samples of this tissue

Co-expressed genes (300):
SMUG1P1, PNMA5, KIT, NDRG2, FOXP4, TMPRSS2, CCL28, GABRP, AC000041.10, WNK2, NFIX, PROM1, PADI2, ODAM, CX3CL1, PIGR, ICOSLG, LYNX1, LBH, CXCL16, CLDN8, ARHGEF10L, NTRK2, GRHL1, FOXI1,
SOX10, COBL, LRRC55, KAZN, TTC22, TCF7L1, STAC2, RALGDS, SORBS2, MARCKSL1, EPHB1, SLC34A2, EGR2, PTN, MEX3A, HAPLN3, LTF, ETV6, FZD7, ARID5A, RGMA, ATP6V1B1, CITED4, GMDS, NCMAP,
SYNM, SLC5A6, FOXC1, CHDH, IRX3, NFATC1, SOX9, MFGE8, SMO, PLPP2, ALX4, BAHCC1, IL34, AC004381.8, PRSS8, PGBD5, CLDN10, DTNB, SLC11A2, SMAD1, BBOX1, CDC42BPG, EYA2, IRX1, MATN4,
NEURL3, FZD1, RP5-1187M17.10, SYNGR1, CRYAB, MGP, SLC5A1, RBPMS, CRABP1, SOSTDC1, SSBP3, DUSP8, CDC42EP1, CYB5R2, ENTREP1, VWA1, PTPRF, KRT23, DYRK1B, GUCY1A1, KLK6, SLC28A3, TDRD12, VTCN1, RCAN1,
GGA2, NOTCH3, NECTIN4, VANGL2, PLEKHS1, NGFR, ERICH5, LIPG, CHI3L2, WFDC2, NOXO1, RHPN2, EFS, ATP13A5, ADORA1, MUC15, TRABD2B, NCK2, CEACAM1, TTC9, TM4SF1, KIF1A, CLDN4, PLEKHA4, FAM133B,
NFKBID, ZSWIM4, DEFB1, SUSD4, CASZ1, AC004076.7, TACSTD2, ITPRIPL1, SRR, RP11-561C5.1, ZNF560, TACR1, AC092106.2, TMEM125, KLK10, CAMK1D, RP11-65B7.2, BSPRY, RP11-520H14.1, AMOT, OR7E35P, PRR23A, TMPRSS3, CRIP1P2, RP11-214O14.1,
EPHB3, CENPVL1, RP11-141O19.1, EI24P1, LL22NC03-24A12.9, SLC7A5P1, BNIP3P29, COPS8P2, RPTN, TMEM8B, AP000403.3, CRIP1P4, RP11-531F16.3, GOLGA6L11P, RP11-746P2.3, NFIB, MYO5B, CHODL, ARVCF, IL27RA, PRELID3BP11, RP11-444K7.8, RP11-219H23.1, RP11-453D21.1, CTD-2560C21.1,
GARIN4, RPL7P28, RSL24D1P9, PABPC1P10, RPL7P45, HMGN1P4, PICK1, ELF3, ZNF358, CFTR, TMEM213, RSL24D1P8, RFXAP, PI3, RP11-467J12.4, RANP9, AGAP1, RP11-25C15.1, SYT12, MTUS1, ARL9, RPSAP75, ARRDC2, ZCWPW2, SLC44A2,
PLEKHG6, RP1-3E10.2, CADM4, ANKH, AMBRA1, HADH, SNORC, UBE2V2P2, AGPAT4, EHMT2, C1orf115, PLA2R1, TNC, GOLGA8B, TGM4, SERPINB11, RBMX2P3, BUD31P1, TTLL4, MOGAT2, C1orf210, MFSD6L, PLEKHA6, VGLL1, TEAD2,
CPAMD8, GOLGA6L16P, FBXO46, AZGP1, RPL7AP56, AUTS2, CYYR1, DCHS2, PTCHD1, SIT1, CCDC198, DAB2IP, ZMIZ1, CTD-2555K7.1, CARM1LP, RP11-158N24.1, NANOS1, LHPP, RP11-438P9.2, RDH10, STAT5A, HDAC5, B3GALT5, KLK5, TUBB8P3,
RP11-495P10.9, ARHGEF19, CAMSAP3, RPSAP35, OR4H12P, TMEM51, AARD, ADAM24P, CLEC9A, TFCP2L1, RP11-803B1.3, RP11-95M15.2, AK5, GNG7, LRP3, RSL24D1P11, PDLIM3, HOMER2, CIART, SMYD5, TLE2, BRPF1, CGNL1, FTHL17, RIMS3,
ERLEC1P1, TCF7L2, TPPP, AC138517.6, REXO1, IRS2, HES4, IGFL1, CSRP1, MMP15, FXYD6, RNF220, ZDHHC14, RCAN2, NASP, MMP7, ZNF71, KLK7, NCCRP1, WNT6, RP11-570G20.1, TECR, MFRP, ATN1, TMPRSS11E
